Gene list: UBE2A
Species: Homo sapiens
Database: Harmonizome dataset Pathway Commons Protein-Protein Interactions
Description: ubiquitin-conjugating enzyme E2A. The modification of proteins with ubiquitin is an important cellular mechanism for targeting abnormal or short-lived proteins for degradation. Ubiquitination involves at least three classes of enzymes: ubiquitin-activating enzymes, ubiquitin-conjugating enzymes, and ubiquitin-protein ligases. This gene encodes a member of the E2 ubiquitin-conjugating enzyme family. This enzyme is required for post-replicative DNA damage repair, and may play a role in transcriptional regulation. Mutations in this gene are associated with mental retardation. Alternative splicing results in multiple transcript variants. [provided by RefSeq, Aug 2013] (NCBI Entrez Gene Database, 7319)
Link: http://www.ncbi.nlm.nih.gov/gene/7319
Set type: interacting protein
Association: protein-protein associations from low-throughput or high-throughput protein-protein interaction data
Measurement: association by data aggregation

Genes (70):
UBQLN1 SMURF2 ETNK2 PEX2 RNF40 UBR4 XRN2 TWF1 UBR5 ITCH POMP SHPRH CDK2 CCNT1 TUBB POLH UBA52 PSMB2 UBE3A TTLL12 PRDX5 SMURF1 CDC73 PCNA CDKN2A
RNF20 UBE3C HAT1 H2BC21 REV1 LEO1 ZFYVE19 MDM2 HDLBP ZWILCH UBQLN4 BSG ZBED1 TP53 RPS27A SULT1A1 UBE2V1 TYMS NBN CRMP1 CDK1 UBR3 UBA1 CTR9 RTF1
CSE1L TRIM27 UBC UCHL3 UBR1 CDK9 UBE2B WWP1 UBB UNK PSMB1 USP1 UBQLN2 WWP2 UBE3B RAD18 PIN1 CMTM2 ZMYM2 SKIC8
